Organism: Mus musculus
Source: Gene Ontology annotations
Aspect: biological process
Evidence codes: IEA electronic annotation; ISO sequence orthology

Genes annotated directly (2):
- Akr1b8 (aldo-keto reductase family 1, member B8): involved in, IEA
- Akr1b10 (aldo-keto reductase family 1, member B10): involved in, ISO; IEA

Further genes annotated to more specific terms (92):
- Abca2 (ATP-binding cassette, sub-family A member 2)
- Abcc1 (ATP-binding cassette, sub-family C member 1)
- Acer1 (alkaline ceramidase 1)
- Acer2 (alkaline ceramidase 2)
- Acer3 (alkaline ceramidase 3)
- Agk (acylglycerol kinase)
- Akr1b1 (aldo-keto reductase family 1 member B)
- Angptl3 (angiopoietin-like 3)
- Asah1 (N-acylsphingosine amidohydrolase 1)
- Asah2 (N-acylsphingosine amidohydrolase 2)
- Coq2 (coenzyme Q2 4-hydroxybenzoate polyprenyltransferase)
- Coq3 (coenzyme Q3 methyltransferase)
- Cyp24a1 (cytochrome P450, family 24, subfamily a, polypeptide 1)
- Cyp27a1 (cytochrome P450, family 27, subfamily a, polypeptide 1)
- Cyp27b1 (cytochrome P450, family 27, subfamily b, polypeptide 1)
- Cyp2r1 (cytochrome P450, family 2, subfamily r, polypeptide 1)
- Cyp3a13 (cytochrome P450, family 3, subfamily a, polypeptide 13)
- Degs2 (delta 4-desaturase, sphingolipid 2)
- Dhfr (dihydrofolate reductase)
- Dysf (dysferlin)
- Ephx1 (epoxide hydrolase 1, microsomal)
- Fabp1 (fatty acid binding protein 1, liver)
- Fkrp (fukutin related protein)
- Galk1 (galactokinase 1)
- Galr2 (galanin receptor 2)
- Gba1 (glucosylceramidase beta 1)
- Gch1 (GTP cyclohydrolase 1)
- Gk (glycerol kinase)
- Gk2 (glycerol kinase 2)
- Gk5 (glycerol kinase 5)
- Gm6993 (predicted gene 6993)
- Got1 (glutamic-oxaloacetic transaminase 1, soluble)
- Gpd2 (glycerol phosphate dehydrogenase 2, mitochondrial)
- Grk3 (G protein-coupled receptor kinase 3)
- Impa1 (inositol (myo)-1(or 4)-monophosphatase 1)
- Impa2 (inositol monophosphatase 2)
- Inpp5a (inositol polyphosphate-5-phosphatase A)
- Inppl1 (inositol polyphosphate phosphatase-like 1)
- Ip6k1 (inositol hexaphosphate kinase 1)
- Ip6k2 (inositol hexaphosphate kinase 2)
- Ip6k3 (inositol hexaphosphate kinase 3)
- Ipmk (inositol polyphosphate multikinase)
- Ippk (inositol 1,3,4,5,6-pentakisphosphate 2-kinase)
- Isyna1 (myo-inositol 1-phosphate synthase A1)
- Itpk1 (inositol 1,3,4-triphosphate 5/6 kinase)
- Itpka (inositol 1,4,5-trisphosphate 3-kinase A)
- Itpkb (inositol 1,4,5-trisphosphate 3-kinase B)
- Itpkc (inositol 1,4,5-trisphosphate 3-kinase C)
- Lep (leptin)
- Mecp2 (methyl CpG binding protein 2)
- Miox (myo-inositol oxygenase)
- Myof (myoferlin)
- Naaa (N-acylethanolamine acid amidase)
- Ntsr1 (neurotensin receptor 1)
- Nudt10 (nudix hydrolase 10)
- Nudt11 (nudix hydrolase 11)
- Nudt3 (nudix hydrolase 3)
- Nudt4 (nudix hydrolase 4)
- Pcbd1 (pterin 4 alpha carbinolamine dehydratase/dimerization cofactor of hepatocyte nuclear factor 1 alpha (TCF1) 1)
- Pcbd2 (pterin 4 alpha carbinolamine dehydratase/dimerization cofactor of hepatocyte nuclear factor 1 alpha (TCF1) 2)
- Pck1 (phosphoenolpyruvate carboxykinase 1, cytosolic)
- Pgp (phosphoglycolate phosphatase)
- Plcb1 (phospholipase C, beta 1)
- Plcb3 (phospholipase C, beta 3)
- Plcg1 (phospholipase C, gamma 1)
- Plcg2 (phospholipase C, gamma 2)
- Plek (pleckstrin)
- Plpp1 (phospholipid phosphatase 1)
- Plpp2 (phospholipid phosphatase 2)
- Plpp3 (phospholipid phosphatase 3)
- Ppip5k1 (diphosphoinositol pentakisphosphate kinase 1)
- Ppip5k2 (diphosphoinositol pentakisphosphate kinase 2)
- Ptafr (platelet-activating factor receptor)
- Pten (phosphatase and tensin homolog)
- Pts (6-pyruvoyl-tetrahydropterin synthase)
- Qdpr (quinoid dihydropteridine reductase)
- Scp2 (sterol carrier protein 2, liver)
- Sgpp1 (sphingosine-1-phosphate phosphatase 1)
- Sgpp2 (sphingosine-1-phosphate phosphatase 2)
- Slc5a3 (solute carrier family 5 (inositol transporters), member 3)
- Sord (sorbitol dehydrogenase)
- Sphk1 (sphingosine kinase 1)
- Sphk2 (sphingosine kinase 2)
- Spr (sepiapterin reductase)
- Sptlc1 (serine palmitoyltransferase, long chain base subunit 1)
- Sptlc2 (serine palmitoyltransferase, long chain base subunit 2)
- Sptlc3 (serine palmitoyltransferase, long chain base subunit 3)
- Sptssa (serine palmitoyltransferase, small subunit A)
- Sptssb (serine palmitoyltransferase, small subunit B)
- Synj1 (synaptojanin 1)
- Synj2 (synaptojanin 2)
- Tkfc (triokinase, FMN cyclase)

GO term: polyol metabolic process
The chemical reactions and pathways involving a polyol, any alcohol containing three or more hydroxyl groups attached to saturated carbon atoms.
Identifier: GO:0019751
Synonyms: polyhydric alcohol metabolic process; polyol metabolism
Parent terms: is a alcohol metabolic process
Child terms with annotated genes: inositol metabolic process (10); hexitol metabolic process (3); glycerol metabolic process (16); phytosphingosine metabolic process (1); pentitol metabolic process (2); diol metabolic process (32); inositol phosphate metabolic process (30); polyol biosynthetic process (50); polyol catabolic process (14)
